# Rieger syndrome

Organism: Homo sapiens
Source: Enrichr library DisGeNET
Set type: genes associated with a disease
Resource: https://www.disgenet.org

Genes (12):
- CPLX1 (complexin 1)
- CTBP1 (C-terminal binding protein 1)
- DLX2 (distal-less homeobox 2)
- EGF (epidermal growth factor)
- FGFRL1 (fibroblast growth factor receptor like 1)
- FOXC1 (forkhead box C1)
- LETM1 (leucine zipper and EF-hand containing transmembrane protein 1)
- NSD2 (nuclear receptor binding SET domain protein 2)
- PAX6 (paired box 6)
- PIK3R1 (phosphoinositide-3-kinase regulatory subunit 1)
- PITX2 (paired like homeodomain 2)
- PLOD1 (procollagen-lysine,2-oxoglutarate 5-dioxygenase 1)
